Organism: Homo sapiens
Source: Gene Ontology annotations
Aspect: biological process
Evidence codes: IBA biological aspect of ancestor; IDA direct assay; IEA electronic annotation; IMP mutant phenotype; ISS sequence or structural similarity; NAS non-traceable author statement; TAS traceable author statement

Genes annotated directly (36):
- BCL11A (BCL11 transcription factor A): involved in, ISS
- CBX4 (chromobox 4): involved in, TAS; IBA; IEA
- EGR2 (early growth response 2): involved in, ISS; IEA
- EID3 (EP300 interacting inhibitor of differentiation 3): involved in, NAS PMID:32389690
- EYA1 (EYA transcriptional coactivator and phosphatase 1): involved in, ISS
- IFIH1 (interferon induced with helicase C domain 1): involved in, IDA PMID:21156324
- KIAA1586 (KIAA1586): involved in, IDA PMID:26524493; IBA; IEA
- NSMCE1 (NSE1 component of SMC5/6 complex): involved in, NAS PMID:32389690
- NSMCE2 (NSE2 SUMO ligase component of SMC5/6 complex): involved in, NAS PMID:32389690; TAS; IBA; IEA
- NSMCE3 (NSE3 component of SMC5/6 complex): involved in, NAS PMID:32389690
- NSMCE4A (NSE4A component of SMC5/6 complex): involved in, NAS PMID:32389690
- PIAS1 (protein inhibitor of activated STAT 1): involved in, IDA PMID:18579533; TAS; ISS; IBA; 1 more
- PIAS2 (protein inhibitor of activated STAT 2): involved in, IDA (has input XBP1) PMID:20408817; IDA PMID:22406621; TAS; IBA; 1 more
- PIAS3 (protein inhibitor of activated STAT 3): involved in, TAS; ISS; IBA; IEA
- PIAS4 (protein inhibitor of activated STAT 4): involved in, IDA PMID:18579533; IMP PMID:22508508; TAS; IBA; 1 more
- RANBP2 (RAN binding protein 2): involved in, IDA PMID:22155184; IDA PMID:22194619; TAS; IEA
- RANGAP1 (Ran GTPase activating protein 1): involved in, IDA PMID:22194619
- SAE1 (SUMO1 activating enzyme subunit 1): involved in, IDA PMID:15660128; IDA PMID:20164921; IMP (has input RPS3; has input UBA2) PMID:21968017; IBA; 1 more
- SLF1 (SMC5/6 complex localization factor 1): involved in, NAS PMID:32389690
- SLF2 (SMC5/6 complex localization factor 2): involved in, NAS PMID:32389690
- SMC5 (structural maintenance of chromosomes 5): involved in, NAS PMID:32389690
- SMC6 (structural maintenance of chromosomes 6): involved in, NAS PMID:32389690
- STX1A (syntaxin 1A): involved in, IDA PMID:26635000
- SUMO1 (small ubiquitin like modifier 1): involved in, IDA (has input TDG) PMID:11889051; IDA PMID:14752048; IDA PMID:15572661; IDA PMID:15637059; 13 more
- SUMO1P1 (SUMO1 pseudogene 1): involved in, IDA PMID:27211601; ISS; IBA; IEA
- SUMO2 (small ubiquitin like modifier 2): involved in, IDA (has input DAXX; has input PML) PMID:17081986; IDA PMID:17696781; IDA PMID:21965678; IDA PMID:24105744; 3 more
- SUMO3 (small ubiquitin like modifier 3): involved in, IDA (has input TDG) PMID:11889051; IDA PMID:16626738; IDA PMID:17696781; IDA (has input USP25) PMID:18538659; 6 more
- SUMO4 (small ubiquitin like modifier 4): involved in, IDA (has input CHUK) PMID:15247916; IDA (has input FOS; part of cellular response to oxidative stress; has input JUN; part of cellular response to oxidative stress; has input NR3C1) PMID:16236267; IDA (part of cellular response to oxidative stress) PMID:18708028; IBA; 1 more
- TOPORS (TOP1 binding arginine/serine rich protein, E3 ubiquitin ligase): involved in, IDA PMID:17803295; IMP PMID:20188669; TAS; IBA
- TRIM28 (tripartite motif containing 28): involved in, IDA PMID:18082607; TAS; IBA; IEA
- TRPM4 (transient receptor potential cation channel subfamily M member 4): involved in, IDA PMID:19726882
- UBA2 (ubiquitin like modifier activating enzyme 2): involved in, IMP PMID:15660128; IDA PMID:20164921; IMP (has input RPS3; has input SAE1) PMID:21968017; TAS; 2 more
- UBE2I (ubiquitin conjugating enzyme E2 I): involved in, IDA PMID:15660128; IDA (part of import into nucleus) PMID:17446168; IDA (has input PPARA) PMID:19955185; IDA (has input RPS3) PMID:21968017; 6 more
- ZMIZ1 (zinc finger MIZ-type containing 1): involved in, IBA
- ZMIZ2 (zinc finger MIZ-type containing 2): involved in, IBA
- ZNF451 (zinc finger protein 451): involved in, IDA PMID:26524494; IBA; IEA

Genes annotated directly: involved in, IEA (5):
- MUL1 (mitochondrial E3 ubiquitin protein ligase 1)
- NFATC2IP (nuclear factor of activated T cells 2 interacting protein)
- RNF212 (ring finger protein 212)
- SENP6 (SUMO specific peptidase 6)
- TRIM38 (tripartite motif containing 38)

Genes annotated directly: involved in, TAS; IEA (4):
- SENP2 (SUMO specific peptidase 2)
- ZBED1 (zinc finger BED-type containing 1)
- SENP1 (SUMO specific peptidase 1)
- PML (PML nuclear body scaffold)

Genes annotated directly: involved in, TAS (7):
- TRIM27 (tripartite motif containing 27)
- HDAC4 (histone deacetylase 4)
- HDAC7 (histone deacetylase 7)
- UHRF2 (ubiquitin like with PHD and ring finger domains 2)
- CDKN2A (cyclin dependent kinase inhibitor 2A)
- SENP5 (SUMO specific peptidase 5)
- MDM2 (MDM2 proto-oncogene)

Complexes and other annotated entities (3):
- SMC5-SMC6 SUMO ligase complex, NSE4EA variant: involved in, NAS PMID:32389690
- E3 ligase (RANBP2) complex: involved in, IDA PMID:22194619
- SMC5-SMC6 SUMO ligase complex, EID3 variant: involved in, NAS PMID:32389690

GO term: protein sumoylation
The process in which a SUMO protein (small ubiquitin-related modifier) is conjugated to a target protein via an isopeptide bond between the carboxy-terminus of SUMO with an epsilon-amino group of a lysine residue of the target protein.
Identifier: GO:0016925
Synonyms: protein sumolation; small ubiquitin-related protein 1 conjugation; SUMO-protein conjugation; sumoylation
Parent terms: is a peptidyl-lysine modification; is a protein modification by small protein conjugation
Child terms with annotated genes: protein autosumoylation (1)
